estrogen 16-alpha-hydroxylase activity
Mus musculus, Gene Ontology annotations

Catalysis of the reaction: estrogen + reduced [NADPH--hemoprotein reductase] + O2 = 16-alpha-hydroxyestrogen + oxidized [NADPH--hemoprotein reductase] + H2O.

Identifier: GO:0101020
Synonyms: oestrogen 16-alpha-hydroxylase activity
Parent terms: is a steroid hydroxylase activity; is a oxidoreductase activity, acting on paired donors, with incorporation or reduction of molecular oxygen, reduced flavin or flavoprotein as one donor, and incorporation of one atom of oxygen
Aspect: molecular function
Evidence codes: IEA electronic annotation; ISO sequence orthology; ISS sequence or structural similarity

Genes annotated directly (3):
- Cyp1a2 (cytochrome P450, family 1, subfamily a, polypeptide 2): enables, ISS; IEA; ISO
- Cyp1b1 (cytochrome P450, family 1, subfamily b, polypeptide 1): enables, ISS; IEA; ISO
- Cyp1a1 (cytochrome P450, family 1, subfamily a, polypeptide 1): enables, ISS; IEA; ISO

Genes annotated directly: enables, ISO (16):
- Cyp2c37 (cytochrome P450, family 2. subfamily c, polypeptide 37)
- Cyp2c40 (cytochrome P450, family 2, subfamily c, polypeptide 40)
- Cyp2c50 (cytochrome P450, family 2, subfamily c, polypeptide 50)
- Cyp2c54 (cytochrome P450, family 2, subfamily c, polypeptide 54)
- Cyp2c65 (cytochrome P450, family 2, subfamily c, polypeptide 65)
- Cyp2c66 (cytochrome P450, family 2, subfamily c, polypeptide 66)
- Cyp2c67 (cytochrome P450, family 2, subfamily c, polypeptide 67)
- Cyp2c68 (cytochrome P450, family 2, subfamily c, polypeptide 68)
- Cyp2c69 (cytochrome P450, family 2, subfamily c, polypeptide 69)
- Cyp3a11 (cytochrome P450, family 3, subfamily a, polypeptide 11)
- Cyp3a13 (cytochrome P450, family 3, subfamily a, polypeptide 13)
- Cyp3a16 (cytochrome P450, family 3, subfamily a, polypeptide 16)
- Cyp3a25 (cytochrome P450, family 3, subfamily a, polypeptide 25)
- Cyp3a41a (cytochrome P450, family 3, subfamily a, polypeptide 41A)
- Cyp3a44 (cytochrome P450, family 3, subfamily a, polypeptide 44)
- Cyp3a59 (cytochrome P450, family 3, subfamily a, polypeptide 59)
